Organism: Homo sapiens
Source: Orphanet rare diseases and associated genes

Associated genes (1):
- PHF1 (PHD finger protein 1): part of a fusion gene, PMID:22796436

Disease: Ossifying fibromyxoid tumor
Identifier: ORPHA:730892
